# extrinsic component of cytoplasmic side of plasma membrane

Organism: Mus musculus
Source: Gene Ontology annotations
Aspect: cellular component
Evidence codes: IBA biological aspect of ancestor; IDA direct assay; IEA electronic annotation; ISO sequence orthology; ISS sequence or structural similarity

The component of a plasma membrane consisting of gene products and protein complexes that are loosely bound to its cytoplasmic surface, but not integrated into the hydrophobic region.

Genes annotated directly (9):
- Jak3 (Janus kinase 3): is active in, ISO
- Myd88 (myeloid differentiation primary response gene 88): is active in, IEA; ISO
- Ank2 (ankyrin 2, brain): is active in, IDA PMID:19007774
- Jak2 (Janus kinase 2): is active in, IEA; ISO
- Jak1 (Janus kinase 1): is active in, ISO
- Ryr2 (ryanodine receptor 2, cardiac): located in, ISO; IEA
- Plekha4 (pleckstrin homology domain containing A4): is active in, IBA | located in, ISO
- Tirap (toll-interleukin 1 receptor (TIR) domain-containing adaptor protein): is active in, ISO
- Tgm3 (transglutaminase 3, E polypeptide): located in, ISS; IEA; ISO

Genes annotated directly: located in, ISO (5):
Dtna, Cnr2, Mcf2l, Ryr1, Atp2a2

Further genes annotated to more specific terms (37):
Cabp1, Gna11, Gna12, Gna13, Gna14, Gna15, Gnai1, Gnai2, Gnai3, Gnal, Gnao1, Gnaq, Gnas, Gnat1, Gnat2, Gnat3, Gnaz, Gnb1, Gnb2, Gnb3, Gnb4, Gnb5, Gng10, Gng11, Gng12,
Gng13, Gng14, Gng2, Gng3, Gng4, Gng5, Gng5c, Gng7, Gng8, Gngt1, Gngt2, Gpr88

Identifier: GO:0031234
Synonyms: extrinsic to internal leaflet of plasma membrane; extrinsic to internal side of plasma membrane
Parent terms: is a extrinsic component of plasma membrane; part of cytoplasmic side of plasma membrane
Child terms with annotated genes: heterotrimeric G-protein complex (36); subplasmalemmal coating (1)
